Organism: Drosophila melanogaster
Source: FlyBase gene groups

Members (2):
- CG8036 (uncharacterized protein)
- Taldo (Transaldolase)

Gene group: Aldehyde or ketonic group transferases (TTAK)
Identifier: FBgg0001114
Parent terms: subgroup of Transferases (TRFS)
